GO0042572 retinol metabolic process
Homo sapiens, miEAA, miRWalk GO mature

microRNAs (20):
hsa-let-7b-5p hsa-miR-106a-5p hsa-miR-10a-5p hsa-miR-124-3p hsa-miR-130b-3p hsa-miR-155-5p hsa-miR-183-5p hsa-miR-193b-3p hsa-miR-196a-5p hsa-miR-19b-3p hsa-miR-21-5p hsa-miR-30a-5p hsa-miR-335-5p hsa-miR-34a-5p hsa-miR-375-3p hsa-miR-590-3p hsa-miR-615-3p hsa-miR-7-5p hsa-miR-9-5p hsa-miR-92a-3p
